Organism: Homo sapiens
Source: miEAA, miRTarBase mature

microRNAs (17):
hsa-miR-3609, hsa-miR-6755-5p, hsa-miR-20b-5p, hsa-let-7b-5p, hsa-miR-93-5p, hsa-miR-490-3p, hsa-miR-20a-5p, hsa-miR-222-3p, hsa-miR-526b-3p, hsa-miR-548ah-5p, hsa-miR-4796-3p, hsa-miR-519d-3p, hsa-miR-17-5p, hsa-miR-649, hsa-miR-106a-5p, hsa-miR-375-3p, hsa-miR-106b-5p

microRNA set: CKAP2
